# rhodopsin kinase activity

Organism: Bos taurus
Source: Gene Ontology annotations
Aspect: molecular function
Evidence codes: EXP inferred from experiment; IBA biological aspect of ancestor; IEA electronic annotation; ISS sequence or structural similarity

Catalysis of the reaction: ATP + rhodopsin = ADP + phosphorhodopsin.

Genes annotated directly (2):
- GRK1 (G protein-coupled receptor kinase 1): enables, EXP PMID:12686556; EXP PMID:1527025; EXP PMID:16675451; EXP PMID:1730692; 4 more
- GRK7 (G protein-coupled receptor kinase 7): enables, IEA; IBA; ISS

Identifier: GO:0050254
Synonyms: rhodopsin kinase (phosphorylating) activity
Parent terms: is a G protein-coupled receptor kinase activity
